abnormal autonomic nervous system physiology
Homo sapiens, Harmonizome dataset HPO Gene-Disease Associations

A functional abnormality of the autonomic nervous system. (Human Phenotype Ontology, HP_0012332)

Link: http://compbio.charite.de/hpoweb/showterm?id=HP:0012332
Set type: phenotype
Association: gene-phenotype associations by mapping disease genes to disease phenotypes
Measurement: association by data aggregation

Genes (24):
- AAAS (aladin WD repeat nucleoporin)
- ATP7A (ATPase copper transporting alpha)
- ATXN3 (ataxin 3)
- BRAT1 (BRCA1 associated ATM activator 1)
- CAV1 (caveolin 1)
- CYP11B2 (cytochrome P450 family 11 subfamily B member 2)
- DBH (dopamine beta-hydroxylase)
- ECE1 (endothelin converting enzyme 1)
- EDNRB (endothelin receptor type B)
- ELP1 (elongator acetyltransferase complex subunit 1)
- GLA (galactosidase alpha)
- GMPPA (GDP-mannose pyrophosphorylase A)
- HEXB (hexosaminidase subunit beta)
- LIFR (LIF receptor subunit alpha)
- LMNB1 (lamin B1)
- NME1 (NME/NM23 nucleoside diphosphate kinase 1)
- NTRK1 (neurotrophic receptor tyrosine kinase 1)
- PRNP (prion protein (Kanno blood group))
- SCN11A (sodium voltage-gated channel alpha subunit 11)
- SLC6A2 (solute carrier family 6 member 2)
- SNCA (synuclein alpha)
- SOX10 (SRY-box transcription factor 10)
- TTR (transthyretin)
- WDR45 (WD repeat domain 45)
